Disease: hemophilia B
Species: Danio rerio
Database: Alliance of Genome Resources disease annotations
Description: A hemophilia that has material basis in Factor IX deficiency, which makes coagulation much more prolonged. The disease is inherited as an X-linked recessive trait.
Identifier: DOID:12259
Synonyms: Christmas disease; congenital factor IX deficiency; congenital factor IX disorder; F9 deficiencies; F9 Deficiency; factor IX deficiencies
Parent terms: is a hemophilia; is a X-linked recessive disease; is a hemorrhagic disease; is a Inherited Blood Coagulation Disease; is a Coagulation Protein Disorders
Evidence codes: IEA electronic annotation; TAS traceable author statement

Associated genes (4):
- f10l: implicated, TAS (unt5) PMID:40127118
- f2 (coagulation factor II, thrombin): implicated via orthology, IEA based on F2 (Hsa)
- f9a (coagulation factor IXa): implicated via orthology, IEA based on F9 (Hsa), F9 (Mmu)
- f9b (coagulation factor IXb): implicated via orthology, IEA based on F9 (Hsa), F9 (Mmu)
